HEROIN
Homo sapiens, Harmonizome dataset DGIdb Drug Targets 2026

Link: https://dgidb.org/results?searchType=drug&searchTerms=HEROIN
Set type: drug
Association: protein-drug associations by data aggregation and curation
Measurement: association by data aggregation

Genes (7):
- ANKS1B (ankyrin repeat and sterile alpha motif domain containing 1B)
- CSNK1E (casein kinase 1 epsilon)
- GAL (galanin and GMAP prepropeptide)
- ALDH2 (aldehyde dehydrogenase 2 family member)
- CES1 (carboxylesterase 1)
- DRD3 (dopamine receptor D3)
- OPRM1 (opioid receptor mu 1)
